Organism: Xenopus laevis
Source: Alliance of Genome Resources curated wild-type expression (part 1 of 6)

Genes expressed here (1843):
- a2m.S: (NF stage 29 and 30, RNA in situ) PMID:18410736
- aadat.S: (NF stage 33 and 34, RNA in situ) PMID:15893974
- abcf2.L: (NF stage 31 to 39, RNA in situ) PMID:15223337; (NF stage 26 to 28, RNA in situ) PMID:15223337; 1 more
- abi1.L: (NF stage 32, RNA in situ) PMID:22196400
- abi2.L: (NF stage 32, RNA in situ) PMID:22196400
- abl2.L: (NF stage 22, RNA in situ) PMID:22305799; (NF stage 28, RNA in situ) PMID:22305799
- abr.S: (NF stage 29 and 30, RNA in situ) PMID:15763213
- acta2.L: (NF stage 42, RNA in situ) PMID:21531708
- acvr1.L: (NF stage 28, RNA in situ) PMID:8561794
- acvr1b.S: (NF stage 18, RNA in situ) PMID:15614766; (NF stage 24, RNA in situ) PMID:15614766; 1 more
- acvr2b.L: (NF stage 20, RNA in situ) PMID:28584091; (NF stage 21, RNA in situ) PMID:1384808; 3 more
- adam10.L: (NF stage 28, RNA in situ) PMID:9244301
- adam10.S: (NF stage 32, RNA in situ) PMID:17670992
- adam11.L: (NF stage 28, RNA in situ) PMID:9882486
- adam13.L: (NF stage 20, RNA in situ) PMID:11448768
- adam19.S: (NF stage 22 to 44, RNA in situ) PMID:19027850; (NF stage 25, RNA in situ) PMID:19027850
- adamts1.L: (NF stage 31, RNA in situ) PMID:16690049; (NF stage 26, RNA in situ) PMID:16690049
- adamts9.L: (NF stage 35 and 36 to 37/38, RNA in situ) PMID:29935379; (NF stage 25 to 26, RNA in situ) PMID:29935379
- adcyap1.L: (NF stage 21, RNA in situ) PMID:11745649; (NF stage 26 to 28, RNA in situ) PMID:11745649; 4 more
- adcyap1r1.L: (NF stage 21, RNA in situ) PMID:11745649; (NF stage 28 to 29/30, RNA in situ) PMID:11745649; 3 more
- adcyap1r1.S: (NF stage 31, RNA in situ) PMID:11745649
- adprh.L: (NF stage 33 and 34, RNA in situ) PMID:32726316
- agrp.L: (NF stage 54 to 57, RNA in situ) PMID:30130530
- ahr.L: (adult frog stage, RNA in situ) PMID:12893265
- aifm2.S: (NF stage 33 and 34 to 37/38, RNA in situ) PMID:15254896; (NF stage 28, RNA in situ) PMID:15254896; 1 more
- ak3.L: (NF stage 14 to 25, RNA in situ) PMID:24360908
- akap12.L: (NF stage 25 to 35/36, RNA in situ) PMID:11165490; (NF stage 13 to 21, RNA in situ) PMID:11165490
- akirin2.L (akirin 2 L homeolog): (NF stage 33 and 34, RNA in situ) PMID:28193841; (NF stage 29 and 30, RNA in situ) PMID:28193841; 1 more
- akt1.S: (NF stage 26 to 32, RNA in situ) PMID:28634230
- akt2.L: (NF stage 35 and 36, RNA in situ) PMID:20568240; (NF stage 33 and 34 to 40, RNA in situ) PMID:20568240
- alcam.L: (NF stage 37 and 38, RNA in situ) PMID:18598690; (NF stage 28, RNA in situ) PMID:28427856; 11 more
- aldh1a2.L: (NF stage 35 and 36, RNA in situ) PMID:27320915; (NF stage 33 and 34, RNA in situ) PMID:27320915; 5 more
- aldh1a3.L: (NF stage 33 and 34, RNA in situ) PMID:20969978
- aldoa.S: (NF stage 35 and 36, RNA in situ) PMID:11287212; (NF stage 37 and 38, RNA in situ) PMID:11287212
- aldoc.L: (NF stage 35 and 36, RNA in situ) PMID:11287212
- alx1.L: (NF stage 33 and 34, RNA in situ) PMID:29896701; (NF stage 29 and 30, RNA in situ) PMID:29896701
- alx4.L: (NF stage 33 and 34, RNA in situ) PMID:25446275; (NF stage 35 and 36, RNA in situ) PMID:29896701; 1 more
- amer2.S: (NF stage 35 and 36, RNA in situ) PMID:22128170
- ammecr1.L: (NF stage 29 and 30, RNA in situ) PMID:15893974
- amotl2.S: (NF stage 16 to 23, RNA in situ) PMID:18007592
- ank1.S: (NF stage 29 and 30 to 31, RNA in situ) PMID:30157169
- ankef1.L: (NF stage 28, RNA in situ) PMID:17475493
- ano2.L: (adult frog stage, RNA in situ) PMID:21521635
- anxa2.L: (NF stage 28, RNA in situ) PMID:15977180
- apc.S: (NF stage 26 to 32, RNA in situ) PMID:28634230
- apln.L: (NF stage 37 and 38, RNA in situ) PMID:17412318; (NF stage 22, RNA in situ) PMID:16876154; 3 more
- aplnr.L: (NF stage 32, RNA in situ) PMID:28584091; (NF stage 27, RNA in situ) PMID:25446030; 4 more
- apoc1.L: (NF stage 27 to 33/34, RNA in situ) PMID:29346450; (NF stage 33 and 34, RNA in situ) PMID:29346450; 3 more
- app.L: (NF stage 1 to 66, RNA in situ) PMID:11744158
- appl1.L: (NF stage 35 and 36, RNA in situ) PMID:20568240; (NF stage 32, RNA in situ) PMID:20568240; 2 more
- appl2.L: (NF stage 35 and 36, RNA in situ) PMID:20568240; (NF stage 32, RNA in situ) PMID:20568240; 1 more
- aqp3.L: (NF stage 19, RNA in situ) PMID:19384961
- aqp4.L (aquaporin 4 L homeolog): (NF stage 27, RNA in situ) PMID:12454924
- ar.L (androgen receptor L homeolog): (NF stage 20 to 66, RNA in situ) PMID:8844518; (NF stage 66, RNA in situ) PMID:8824303; 1 more
- arhgap21.L: (NF stage 28 to 29/30, RNA in situ) PMID:12711552; (NF stage 23, RNA in situ) PMID:12711552; 1 more
- arhgap26.L: (NF stage 29 and 30, RNA in situ) PMID:21622574
- arhgap45.L: (NF stage 32, RNA in situ) PMID:20308572
- arhgef11.L: (NF stage 32, RNA in situ) PMID:22196400
- arhgef12.L: (NF stage 32, RNA in situ) PMID:22196400
- arhgef2.S: (NF stage 18, RNA in situ) PMID:10525189
- arid1a.S (AT-rich interaction domain 1A S homeolog): (NF stage 26 to 32, RNA in situ) PMID:28634230; (NF stage 15 to 20, RNA in situ) PMID:28634230
- arid3a.S: (NF stage 31, RNA in situ) PMID:30616715
- arl8b.L: (NF stage 29 and 30, RNA in situ) PMID:20503379
- armc1.L: (NF stage 18 to 19, RNA in situ) PMID:14516665; (NF stage 18, RNA in situ) PMID:14516665
- arnt.S: (NF stage 28, RNA in situ) PMID:11578881; (NF stage 35 and 36, RNA in situ) PMID:11578881
- arpp19.S: (NF stage 29 and 30, RNA in situ) PMID:15763213
- arrb1.S: (NF stage 28, RNA in situ) PMID:23665017
- arrb2.L: (NF stage 33 and 34, RNA in situ) PMID:25403746
- arvcf.L: (NF stage 31, RNA in situ) PMID:22028109; (NF stage 26 to 27, RNA in situ) PMID:22028109
- arx.L: (NF stage 31, RNA in situ) PMID:15614781; (NF stage 26, RNA in situ) PMID:15614781; 2 more
- arx.S: (NF stage 26, RNA in situ) PMID:25468942; (NF stage 28 to 35/36, RNA in situ) PMID:25468942; 7 more
- ascl1.L: (NF stage 14, RNA in situ) PMID:15261839; (NF stage 15, RNA in situ) PMID:12074558; 1 more
- ascl2.L (achaete-scute family bHLH transcription factor 2 L homeolog): (NF stage 16, RNA in situ) PMID:9427753; (NF stage 18, RNA in situ) PMID:16879817; 1 more
- ascl2.S: (NF stage 14, RNA in situ) PMID:8275858; (NF stage 28, RNA in situ) PMID:8275858; 3 more
- ascl4.L: (NF stage 13 to 21, RNA in situ) PMID:12421719
- asxl3.L: (NF stage 35 and 36, RNA in situ) PMID:32132929
- atf4.L: (NF stage 31, RNA in situ) PMID:22006799; (NF stage 20 to 23, RNA in situ) PMID:22006799; 2 more
- atf5.2.S: (NF stage 33 and 34, RNA in situ) PMID:15977180
- atoh1.L: (NF stage 41 to 48, RNA in situ) PMID:38860486; (NF stage 28 to 32, RNA in situ) PMID:27576864; 3 more
- atoh7.S: (NF stage 33 and 34, RNA in situ) PMID:19736324
- atp1a1.L: (NF stage 22, RNA in situ) PMID:8631513; (NF stage 32, RNA in situ) PMID:12454924
- atp1b1.L: (NF stage 25 to 39, RNA in situ) PMID:11686233; (NF stage 26, RNA in situ) PMID:11686233
- atp1b1.S: (NF stage 37 and 38, RNA in situ) PMID:17521625; (NF stage 39, RNA in situ) PMID:19906860; 1 more
- atp1b2.S: (NF stage 39, RNA in situ) PMID:11686233; (NF stage 37 and 38, RNA in situ) PMID:11686233
- atp1b3.L: (NF stage 22 to 26, RNA in situ) PMID:12915320; (NF stage 24 to 39, RNA in situ) PMID:11686233; 3 more
- atp1b3.S: (NF stage 35 and 36, RNA in situ) PMID:2174552
- atp2a2.S: (NF stage 26 to 37/38, RNA in situ) PMID:21074636; (NF stage 14 to 18, RNA in situ) PMID:21074636
- atp5if1.L: (NF stage 37 and 38, RNA in situ) PMID:12204251
- atp6ap1.L: (NF stage 29 and 30, RNA in situ) PMID:19946730
- atp6v0a4.L: (NF stage 26 to 29/30, RNA in situ) PMID:21266406
- atp6v0c.L (ATPase, H+ transporting, lysosomal 16kDa, V0 subunit c L homeolog): (NF stage 32, RNA in situ) PMID:12454924
- atp6v1c1.L (ATPase, H+ transporting, lysosomal 42kDa, V1 subunit C1 L homeolog): (NF stage 32, RNA in situ) PMID:22196400
- atp6v1f.L: (NF stage 46 to 48, RNA in situ) PMID:17329365
- atrx.L: (NF stage 29 and 30, RNA in situ) PMID:14729263; (NF stage 28 to 35/36, RNA in situ) PMID:14729263; 1 more
- aurka.L: (NF stage 32, RNA in situ) PMID:24155242; (NF stage 35 and 36 to 37/38, RNA in situ) PMID:24155242
- axin1.S: (NF stage 32, RNA in situ) PMID:10072781; (NF stage 28, RNA in situ) PMID:10072781
- axin2l.S: (NF stage 26 to 29/30, RNA in situ) PMID:21262809; (NF stage 33 and 34 to 35/36, RNA in situ) PMID:25156440; 1 more
- axl.L: (NF stage 26 to 32, RNA in situ) PMID:28634230
- azin2.S: (NF stage 33 and 34, RNA in situ) PMID:11287202
- b3gat1l.L: (NF stage 32, RNA in situ) PMID:26228689; (NF stage 27, RNA in situ) PMID:18627098; 1 more
- banf2.L: (NF stage 20, RNA in situ) PMID:19167377; (NF stage 28, RNA in situ) PMID:19167377
- barhl1.L: (NF stage 45, RNA in situ) PMID:38860486; (NF stage 40 to 48, RNA in situ) PMID:38860486
- barhl2.L: (NF stage 33 and 34 to 35/36, RNA in situ) PMID:29518376
- barhl2.S: (NF stage 18, RNA in situ) PMID:15772136; (NF stage 27, RNA in situ) PMID:25619400; 9 more
- baz1b.L: (NF stage 24 to 25, RNA in situ) PMID:16448863; (NF stage 20 to 21, RNA in situ) PMID:16448863; 3 more
- baz2b.S: (NF stage 21, RNA in situ) PMID:22826267; (NF stage 27, RNA in situ) PMID:22826267; 1 more
- bcan.L: (NF stage 26, RNA in situ) PMID:11287204; (NF stage 25, RNA in situ) PMID:11287204; 4 more
- bcar1.L: (NF stage 23, RNA in situ) PMID:26631802; (NF stage 33 and 34, RNA in situ) PMID:26631802; 1 more
- bcar3.L: (NF stage 33 and 34, RNA in situ) PMID:26631802
- bcl9.L: (NF stage 26 to 32, RNA in situ) PMID:28634230
- bdnf.L: (NF stage 40, RNA in situ) PMID:8873757; (NF stage 45, RNA in situ) PMID:8873757; 2 more
- bicc1.L: (NF stage 37 and 38, RNA in situ) PMID:17521625
- bicc1.S (BicC family RNA binding protein 1 S homeolog): (NF stage 16 to 23, RNA in situ) PMID:19666828; (NF stage 24, RNA in situ) PMID:10769230; 2 more
- birc5.S: (NF stage 26 to 32, RNA in situ) PMID:28634230
- bmal1.S: (NF stage 32, RNA in situ) PMID:18716681; (NF stage 35 and 36, RNA in situ) PMID:18716681; 3 more
- bmal2.L: (NF stage 17 to 22, RNA in situ) PMID:12204251; (NF stage 23, RNA in situ) PMID:12204251
- bmi1.S: (NF stage 28, RNA in situ) PMID:8555110; (NF stage 19, RNA in situ) PMID:8555110
- bmp1.S: (NF stage 18 to 19, RNA in situ) PMID:22863744
- bmp15.L: (NF stage 28, RNA in situ) PMID:19553676; (NF stage 3 (4-cell) to 28, RNA in situ) PMID:19553676; 1 more
- bmp2.L: (NF stage 20, RNA in situ) PMID:28584091; (NF stage 35 and 36, RNA in situ) PMID:27320915
- bmp2.S: (NF stage 33 and 34 to 35/36, RNA in situ) PMID:25156440; (NF stage 35 and 36, RNA in situ) PMID:19361494; 1 more
- bmp3.L: (NF stage 29 and 30, RNA in situ) PMID:12885561; (NF stage 24, RNA in situ) PMID:12885561
- bmp4.L: (NF stage 33 and 34 to 35/36, RNA in situ) PMID:22791896; (NF stage 33 and 34 to 35/36, RNA in situ) PMID:28584091; 14 more
- bmp7.L (bone morphogenetic protein 7, gene 1 L homeolog): (NF stage 35 and 36, RNA in situ) PMID:27320915; (NF stage 35 and 36, RNA in situ) PMID:19361494; 5 more
- bmper.L: (NF stage 24, RNA in situ) PMID:18694564; (NF stage 28, RNA in situ) PMID:18694564
- bmpr1a.L: (NF stage 15, RNA in situ) PMID:33149137; (NF stage 32, RNA in situ) PMID:33149137
- bmpr1a.S: (NF stage 35 and 36, RNA in situ) PMID:26780949; (NF stage 28 to 29/30, RNA in situ) PMID:17294367; 2 more
- bmpr1b.L: (NF stage 35 and 36, RNA in situ) PMID:26780949; (NF stage 37 and 38 to 39, RNA in situ) PMID:28584091; 6 more
- bmpr2.L: (NF stage 20, RNA in situ) PMID:28584091
- bmpr2.S: (NF stage 29 and 30, RNA in situ) PMID:17294367; (NF stage 35 and 36, RNA in situ) PMID:25156440
- bnip3.L: (NF stage 25, RNA in situ) PMID:30311321; (NF stage 33 and 34, RNA in situ) PMID:30311321
- bop1.S: (NF stage 28, RNA in situ) PMID:21089078; (NF stage 20 to 25, RNA in situ) PMID:21089078
- btaf1.L: (NF stage 29 and 30, RNA in situ) PMID:14729263; (NF stage 28 to 35/36, RNA in situ) PMID:14729263
- btbd6.L: (NF stage 29 and 30, RNA in situ) PMID:18855900; (NF stage 33 and 34, RNA in situ) PMID:18855900; 5 more
- btrc.S: (NF stage 29 and 30, RNA in situ) PMID:26327321; (NF stage 26, RNA in situ) PMID:26327321
- bzw2.L: (NF stage 33 and 34, RNA in situ) PMID:24801179
- c1h12orf43.L: (NF stage 29 and 30, RNA in situ) PMID:25157132; (NF stage 23, RNA in situ) PMID:25157132; 1 more
- c1h19orf25.L: (NF stage 37 and 38, RNA in situ) PMID:18094028
- c2h2orf49.L: (NF stage 26, RNA in situ) PMID:16680723; (NF stage 22, RNA in situ) PMID:16680723; 1 more
- c3.L: (NF stage 22 to 39, RNA in situ) PMID:12915320; (NF stage 28, RNA in situ) PMID:15977180; 2 more
- c5.L: (NF stage 29 and 30, RNA in situ) PMID:15763213
- c9.L (complement C9 L homeolog): (NF stage 22, RNA in situ) PMID:18956346; (NF stage 19 to 20, RNA in situ) PMID:18956346
- cab39.L: (NF stage 29 and 30, RNA in situ) PMID:20503379
- cacna1a.S: (NF stage 13 to 21, RNA in situ) PMID:19795515; (NF stage 35 and 36 to 37/38, RNA in situ) PMID:19795515; 3 more
- cacna1b.S: (NF stage 33 and 34 to 35/36, RNA in situ) PMID:19795515; (NF stage 35 and 36 to 37/38, RNA in situ) PMID:19795515; 3 more
- cacna1c.S: (NF stage 24 to 26, RNA in situ) PMID:19795515; (NF stage 35 and 36 to 37/38, RNA in situ) PMID:19795515; 3 more
- cacna1d.L: (NF stage 33 and 34 to 35/36, RNA in situ) PMID:19795515; (NF stage 24 to 26, RNA in situ) PMID:19795515; 2 more
- cacna1e.L: (NF stage 29 and 30, RNA in situ) PMID:19795515; (NF stage 33 and 34 to 35/36, RNA in situ) PMID:19795515; 2 more
- cacna1g.L: (NF stage 40, RNA in situ) PMID:19795515; (NF stage 33 and 34 to 35/36, RNA in situ) PMID:19795515; 3 more
- cacna1h.L (calcium channel, voltage-dependent, T type, alpha 1H subunit L homeolog): (NF stage 24 to 26, RNA in situ) PMID:19795515; (NF stage 40, RNA in situ) PMID:19795515; 4 more
- calb1.L: (NF stage 35 and 36, RNA in situ) PMID:18492243
- cald1.L: (NF stage 26, RNA in situ) PMID:21795398
- calm2.L: (NF stage 1 to 66, RNA in situ) PMID:6325880
- camk1.L (calcium/calmodulin-dependent protein kinase I L homeolog): (unfertilized egg stage to 37/38, RNA in situ) PMID:12628380
- camk4.L: (NF stage 33 and 34, RNA in situ) PMID:11076966; (NF stage 39, RNA in situ) PMID:11076966
- cap1.L: (NF stage 21, RNA in situ) PMID:11960715; (NF stage 26, RNA in situ) PMID:11960715
- carm1.S: (NF stage 18 to 20, RNA in situ) PMID:30127333; (NF stage 24, RNA in situ) PMID:30127333; 4 more
- casp3.2.S: (NF stage 26, RNA in situ) PMID:21262809
- casp9.S: (NF stage 26 to 32, RNA in situ) PMID:28634230
- casz1.L: (NF stage 29 and 30 to 40, RNA in situ) PMID:18410736; (NF stage 17, RNA in situ) PMID:18410736; 8 more
- cbfa2t2.L: (NF stage 18, RNA in situ) PMID:16112102; (NF stage 12.5, RNA in situ) PMID:12385752; 6 more
- cbfa2t3.L: (NF stage 26 to 27, RNA in situ) PMID:23637333; (NF stage 29 and 30, RNA in situ) PMID:15763213
- cbfb.S (core-binding factor subunit beta S homeolog): (NF stage 20, RNA in situ) PMID:20433948; (NF stage 13 to 40, RNA in situ) PMID:20433948; 2 more
- cbl.L: (NF stage 26 to 32, RNA in situ) PMID:28634230
- cbx4.S: (NF stage 28, RNA in situ) PMID:8555110
- cbx5.L (chromobox 5 L homeolog): (NF stage 32, RNA in situ) PMID:30311321
- cby1.S (chibby 1, beta catenin antagonist S homeolog): (NF stage 28, RNA in situ) PMID:25220153; (NF stage 28 to 29/30, RNA in situ) PMID:25220153
- ccdc50.L: (NF stage 24, RNA in situ) PMID:15254896; (NF stage 35 and 36, RNA in situ) PMID:15254896; 1 more
- ccdc88c.S (coiled-coil domain containing 88C S homeolog): (NF stage 13 to 21, RNA in situ) PMID:16026968; (NF stage 18, RNA in situ) PMID:16026968
- ccdc89.L: (NF stage 66, RNA in situ) PMID:14648848
- ccn2.L: (NF stage 32, RNA in situ) PMID:15105373; (NF stage 28, RNA in situ) PMID:15105373
- ccna2.L: (NF stage 18, RNA in situ) PMID:12711547; (NF stage 24, RNA in situ) PMID:12711547; 3 more
- ccnb1.S: (NF stage 26, RNA in situ) PMID:12711547; (NF stage 19, RNA in situ) PMID:12711547; 5 more
- ccnd1.L (cyclin D1 L homeolog): (NF stage 40, RNA in situ) PMID:12877990; (NF stage 17, RNA in situ) PMID:12711547; 11 more
- ccnd2.L: (NF stage 22, RNA in situ) PMID:12711547; (NF stage 24, RNA in situ) PMID:12711547; 2 more
- ccndx.L: (NF stage 28, RNA in situ) PMID:22173066
- ccne1.S: (NF stage 22, RNA in situ) PMID:12711547; (NF stage 15, RNA in situ) PMID:12711547; 4 more
- ccnf.L (cyclin F L homeolog): (NF stage 29 and 30, RNA in situ) PMID:26327321; (NF stage 20, RNA in situ) PMID:26327321; 1 more
- ccni.L (cyclin I L homeolog): (NF stage 29 and 30, RNA in situ) PMID:20503379
- ccnt1.L: (NF stage 26, RNA in situ) PMID:27343897; (NF stage 32, RNA in situ) PMID:27343897
- cct3.S: (NF stage 29 and 30, RNA in situ) PMID:8901050; (NF stage 23, RNA in situ) PMID:8901050; 1 more
- cd44.L: (NF stage 37 and 38, RNA in situ) PMID:16421194
- cdc25b.L: (NF stage 20, RNA in situ) PMID:21948711; (NF stage 14, RNA in situ) PMID:21948711; 1 more
- cdc25c.S: (NF stage 11 to 14, RNA in situ) PMID:21948711
- cdc42.L: (NF stage 28, RNA in situ) PMID:11944942
- cdc45.L: (NF stage 26, RNA in situ) PMID:15533822; (NF stage 37 and 38, RNA in situ) PMID:15533822; 2 more
- cdh11.L: (NF stage 28, RNA in situ) PMID:9739138
- cdh2.L: (NF stage 10 to 22, RNA in situ) PMID:1286211; (NF stage 19 to 26, RNA in situ) PMID:20643349; 5 more
- cdh2.S: (NF stage 15 to 20, RNA in situ) PMID:28634230; (NF stage 26 to 32, RNA in situ) PMID:28634230
- cdh20.L (cadherin 20 L homeolog): (NF stage 35 and 36, RNA in situ) PMID:7496627
- cdh3.S: (NF stage 26, RNA in situ) PMID:18287199
- cdh4.L: (NF stage 28, RNA in situ) PMID:18182442; (NF stage 18, RNA in situ) PMID:18182442
- cdh4.S: (NF stage 28, RNA in situ) PMID:8652409; (NF stage 31, RNA in situ) PMID:8652409; 2 more
- cdh6.L: (NF stage 26, RNA in situ) PMID:11025223; (NF stage 33 and 34, RNA in situ) PMID:17034995; 2 more
- cdk1.L: (NF stage 22, RNA in situ) PMID:12711547; (NF stage 24, RNA in situ) PMID:12711547; 4 more
- cdk1.S: (NF stage 26 to 32, RNA in situ) PMID:28634230
- cdk2.L (cyclin-dependent kinase 2 L homeolog): (NF stage 24, RNA in situ) PMID:12711547; (NF stage 28, RNA in situ) PMID:12711547; 4 more
- cdk4.S: (NF stage 20, RNA in situ) PMID:12711547; (NF stage 25, RNA in situ) PMID:12711547; 2 more
- cdk5r1l.S: (NF stage 35 and 36, RNA in situ) PMID:10049569; (NF stage 28, RNA in situ) PMID:10049569
- cdk9.L: (NF stage 32, RNA in situ) PMID:27343897; (NF stage 26, RNA in situ) PMID:27343897; 1 more
- cdk9.S: (NF stage 26, RNA in situ) PMID:27343897; (NF stage 32, RNA in situ) PMID:27343897
- cdkn1b.S: (NF stage 33 and 34, RNA in situ) PMID:15527964
- cdkn2aip.L: (NF stage 20, RNA in situ) PMID:16281171
- cdkn2d.L: (NF stage 32, RNA in situ) PMID:25309971; (NF stage 22, RNA in situ) PMID:25309971
- cdknx.L: (NF stage 37 and 38, RNA in situ) PMID:20539739; (NF stage 27, RNA in situ) PMID:20539739; 12 more
- cdt1.L: (NF stage 26 to 32, RNA in situ) PMID:28634230
- cdx1.L: (NF stage 13 to 21, RNA in situ) PMID:27091726
- cdx1.S: (NF stage 18, RNA in situ) PMID:15128657
- cdx2.L: (NF stage 18 to 25, RNA in situ) PMID:15128657; (NF stage 29 and 30, RNA in situ) PMID:11803576; 4 more
- cdx4.L: (NF stage 29 and 30, RNA in situ) PMID:9533951; (NF stage 28, RNA in situ) PMID:8555110; 13 more
- cebpb.S: (NF stage 29 and 30, RNA in situ) PMID:9831641; (NF stage 22, RNA in situ) PMID:9831641; 1 more
- celf1.L: (NF stage 19, RNA in situ) PMID:19757395; (NF stage 29 and 30, RNA in situ) PMID:19757395; 4 more
- celf2.L: (NF stage 35 and 36, RNA in situ) PMID:19757395; (NF stage 29 and 30, RNA in situ) PMID:19757395
- celf3.L: (NF stage 23, RNA in situ) PMID:9199373; (NF stage 29 and 30, RNA in situ) PMID:19757395; 5 more
- celf4.L: (NF stage 35 and 36, RNA in situ) PMID:19757395
- celf5.S: (NF stage 29 and 30, RNA in situ) PMID:19757395; (NF stage 35 and 36, RNA in situ) PMID:19757395
- celsr1.S: (NF stage 25, RNA in situ) PMID:22028899; (NF stage 35 and 36, RNA in situ) PMID:22028899
- celsr2.L: (NF stage 35 and 36, RNA in situ) PMID:22028899; (NF stage 26, RNA in situ) PMID:12755329; 2 more
- cfap144.L: (NF stage 33 and 34, RNA in situ) PMID:30279523; (NF stage 20, RNA in situ) PMID:30279523; 1 more
- cfap206.L: (NF stage 19, RNA in situ) PMID:32376681; (NF stage 45, RNA in situ) PMID:32376681
- cfap43.L: (NF stage 24, RNA in situ) PMID:31884020; (NF stage 19, RNA in situ) PMID:31884020; 1 more
- cfl1.S: (NF stage 15 to 32, RNA in situ) PMID:8603919
- cfp.L: (NF stage 33 and 34, RNA in situ) PMID:27389986; (NF stage 29 and 30, RNA in situ) PMID:18956346; 2 more
- chat.L: (NF stage 51 to 65, RNA in situ) PMID:29845935
- chd1.L: (NF stage 40 to 41, RNA in situ) PMID:32918369; (NF stage 29 and 30, RNA in situ) PMID:32918369
- chd2.L: (NF stage 35 and 36, RNA in situ) PMID:14729263; (NF stage 28 to 35/36, RNA in situ) PMID:14729263
- chd3.L (chromodomain helicase DNA binding protein 3 L homeolog): (NF stage 28 to 35/36, RNA in situ) PMID:14729263; (NF stage 28, RNA in situ) PMID:14729263
- chd4.L: (NF stage 28 to 35/36, RNA in situ) PMID:14729263; (NF stage 32, RNA in situ) PMID:14729263
- chd6.L: (NF stage 32, RNA in situ) PMID:14729263; (NF stage 28 to 35/36, RNA in situ) PMID:14729263
- chd7.L: (NF stage 28 to 35/36, RNA in situ) PMID:14729263; (NF stage 28, RNA in situ) PMID:14729263
- chd8.L: (NF stage 32, RNA in situ) PMID:14729263; (NF stage 28 to 35/36, RNA in situ) PMID:14729263
- chfr.L: (NF stage 26 to 32, RNA in situ) PMID:28634230
- chmp1a.S: (NF stage 37 and 38, RNA in situ) PMID:12204251
- chrd.L: (NF stage 28, RNA in situ) PMID:25343614
- chrd.S: (NF stage 18, RNA in situ) PMID:15772136
- cirbp.L: (NF stage 32 to 35/36, RNA in situ) PMID:9602141; (NF stage 22, RNA in situ) PMID:18687117; 2 more
- ckb.L: (NF stage 33 and 34, RNA in situ) PMID:19681139
- ckmt1b.S: (NF stage 29 and 30, RNA in situ) PMID:15763213
- clasp1.S: (NF stage 29 and 30, RNA in situ) PMID:22507908; (NF stage 18, RNA in situ) PMID:22507908
- clcnkb.L: (NF stage 35 and 36, RNA in situ) PMID:16574097
- cldn1.S: (NF stage 29 and 30, RNA in situ) PMID:20576541
- cldn5.L: (NF stage 35 and 36, RNA in situ) PMID:21069826; (NF stage 13 to 44, RNA in situ) PMID:16278889; 2 more
- cldn6.2.L: (NF stage 13 to 44, RNA in situ) PMID:14516656
- cldn6.L: (NF stage 13 to 44, RNA in situ) PMID:14516656
- clip1.L: (NF stage 18, RNA in situ) PMID:22507908
- clock.L: (NF stage 37 and 38, RNA in situ) PMID:25238599; (NF stage 35 and 36 to 37/38, RNA in situ) PMID:25238599
- cnbp.L: (NF stage 27, RNA in situ) PMID:9489766; (NF stage 15, RNA in situ) PMID:9489766
- cnr1.S: (NF stage 19, RNA in situ) PMID:25652037; (NF stage 43 to 66, RNA in situ) PMID:12900919; 1 more
- cnrip1.L: (NF stage 33 and 34, RNA in situ) PMID:25652037; (NF stage 25, RNA in situ) PMID:25652037
- cntn1.L: (NF stage 24, RNA in situ) PMID:10790328; (NF stage 32, RNA in situ) PMID:10790328
- col18a1.L (collagen type XVIII alpha 1 L homeolog): (NF stage 29 and 30, RNA in situ) PMID:12175494; (NF stage 28 to 32, RNA in situ) PMID:12175494; 1 more
- col2a1.L: (NF stage 21, RNA in situ) PMID:1918153
- col2a1.S: (NF stage 14 to 66, RNA in situ) PMID:1918153
- cops2.L: (NF stage 29 and 30, RNA in situ) PMID:18472403
- cox4i1.L: (NF stage 32, RNA in situ) PMID:30311321; (NF stage 28, RNA in situ) PMID:30311321
- cpeb4.S: (NF stage 29 and 30, RNA in situ) PMID:15763213
- crabp1.S: (NF stage 27, RNA in situ) PMID:16875885
- crabp2.L: (NF stage 29 and 30, RNA in situ) PMID:20969978; (NF stage 10.5 to 32, RNA in situ) PMID:7600972; 3 more
- crh.L (corticotropin releasing hormone L homeolog): (adult frog stage, RNA in situ) PMID:15804422; (NF stage 1 to 66, RNA in situ) PMID:23583471
- crhbp.L: (NF stage 1 to 66, RNA in situ) PMID:23583471
- crhr1.2.L: (NF stage 1 to 66, RNA in situ) PMID:23583471
- crhr2.L (corticotropin releasing hormone receptor 2 L homeolog): (NF stage 1 to 66, RNA in situ) PMID:23583471
- crim1.L: (NF stage 22, RNA in situ) PMID:22427856; (NF stage 28, RNA in situ) PMID:22427856; 1 more
- crip2.S: (NF stage 33 and 34, RNA in situ) PMID:26154325; (NF stage 29 and 30, RNA in situ) PMID:26154325
- crip3.L (cysteine-rich protein 3 L homeolog): (NF stage 20, RNA in situ) PMID:26154325
- cripto.2.S: (NF stage 25, RNA in situ) PMID:16339189
- crk.L (v-crk avian sarcoma virus CT10 oncogene homolog L homeolog): (NF stage 26 to 32, RNA in situ) PMID:28634230
- cry1.L: (NF stage 35 and 36, RNA in situ) PMID:25238599
- cry2.S: (NF stage 35 and 36, RNA in situ) PMID:25238599; (NF stage 35 and 36 to 37/38, RNA in situ) PMID:25238599
- crygbl.L: (NF stage 26, RNA in situ) PMID:21896182
- csk.S (C-terminal Src kinase S homeolog): (NF stage 26, RNA in situ) PMID:7655077; (NF stage 28, RNA in situ) PMID:19123139; 2 more
- csnk2a1.S: (NF stage 29 and 30, RNA in situ) PMID:15893974
- csnk2b.S: (NF stage 20 to 28, RNA in situ) PMID:21089078
- ctbp1.L: (NF stage 31, RNA in situ) PMID:17442301
- ctbp2l.S: (NF stage 18, RNA in situ) PMID:17442301; (NF stage 31, RNA in situ) PMID:17442301
- ctcf.L: (NF stage 26, RNA in situ) PMID:11900981; (NF stage 37 and 38, RNA in situ) PMID:11900981
- ctdnep1.L: (NF stage 28, RNA in situ) PMID:12083771; (NF stage 33 and 34, RNA in situ) PMID:12083771; 1 more
- ctdsp2.L: (NF stage 28, RNA in situ) PMID:11784023; (NF stage 32, RNA in situ) PMID:11784023
- ctnnb1.L: (NF stage 33 and 34, RNA in situ) PMID:1397690; (NF stage 15 to 20, RNA in situ) PMID:28634230; 1 more
- ctnnd1.L: (NF stage 45 to 66, RNA in situ) PMID:19843587
- cxadr.L: (NF stage 25, RNA in situ) PMID:19334276
- cxcr4.L: (NF stage 25, RNA in situ) PMID:23712262
- cyp19a1.L (cytochrome P450 family 19 subfamily A member 1 L homeolog): (NF stage 58, RNA in situ) PMID:24612124
- cyp26a1.L: (NF stage 28, RNA in situ) PMID:18956319; (NF stage 18, RNA in situ) PMID:21763769; 2 more
- cyp26a1.S (cytochrome P450 family 26 subfamily A member 1 S homeolog): (NF stage 29 and 30, RNA in situ) PMID:9831640
- cyp26b1.L: (NF stage 33 and 34, RNA in situ) PMID:20969978; (NF stage 28, RNA in situ) PMID:20969978; 1 more
- cyp26c1.S: (NF stage 24, RNA in situ) PMID:18956319; (NF stage 13, RNA in situ) PMID:18956319; 7 more
- cyria.L (CYFIP related Rac1 interactor A L homeolog): (NF stage 32, RNA in situ) PMID:22196400
- cyrib.L: (NF stage 32, RNA in situ) PMID:22196400
- daam1.S: (NF stage 20, RNA in situ) PMID:15533824; (NF stage 25 to 35/36, RNA in situ) PMID:15533824
- dach1.S: (NF stage 28, RNA in situ) PMID:15893974
- dact1.L: (NF stage 41, RNA in situ) PMID:11970895
- dact1.S: (NF stage 26, RNA in situ) PMID:16219036
- dact4.L: (NF stage 24, RNA in situ) PMID:28348214
- dag1.L: (NF stage 35 and 36, RNA in situ) PMID:18377887; (NF stage 27, RNA in situ) PMID:19086027; 10 more
- dazap1.S: (NF stage 32, RNA in situ) PMID:19555680; (NF stage 44, RNA in situ) PMID:19555680
- dazap2.S: (NF stage 32, RNA in situ) PMID:19555680; (NF stage 44, RNA in situ) PMID:19555680
- dbx1.L (developing brain homeobox 1 L homeolog): (NF stage 28, RNA in situ) PMID:21806971; (NF stage 28, RNA in situ) PMID:10851138; 5 more
- dbx1.S: (NF stage 17, RNA in situ) PMID:23685334; (NF stage 13, RNA in situ) PMID:26443638; 7 more
- dbx2.L: (NF stage 32, RNA in situ) PMID:21806971; (NF stage 28, RNA in situ) PMID:26443638; 1 more
- dcc.S: (NF stage 37 and 38, RNA in situ) PMID:7813784
- dct.L: (NF stage 32 to 35/36, RNA in situ) PMID:21538684; (NF stage 28 to 29/30, RNA in situ) PMID:20116373; 6 more
- dctn1.L (dynactin subunit 1 L homeolog): (NF stage 29 and 30, RNA in situ) PMID:22507908; (NF stage 20, RNA in situ) PMID:22507908
- ddit4.S: (NF stage 29 and 30 to 35/36, RNA in situ) PMID:15614765
- ddx21.S: (NF stage 29 and 30, RNA in situ) PMID:15763213
- ddx39a.S: (NF stage 48, RNA in situ) PMID:19900578; (NF stage 26, RNA in situ) PMID:19900578; 4 more
- ddx5.S: (NF stage 26 to 32, RNA in situ) PMID:28634230
- dek.L: (NF stage 26 to 32, RNA in situ) PMID:28634230
- denr.L: (NF stage 23 to 25, RNA in situ) PMID:24155242; (NF stage 35 and 36 to 37/38, RNA in situ) PMID:24155242
- des.L: (NF stage 33 and 34 to 40, RNA in situ) PMID:26042028
- dgat2.L: (NF stage 29 and 30, RNA in situ) PMID:20503379
- dhcr7.L (7-dehydrocholesterol reductase L homeolog): (NF stage 24, RNA in situ) PMID:16752377; (NF stage 37 and 38, RNA in situ) PMID:16752377; 1 more

Structure: nervous system
Anatomical system that has as its parts the brain and spinal cord, nerves, ganglia, and parts of the receptor organs and that receives and interprets stimuli and transmits impulses to the effector organs.
Identifier: XAO:0000177
Parent terms: is a anatomical system
Child terms with annotated genes: sensory system (1619)
